# transposon

Organism: Homo sapiens
Source: Harmonizome dataset GeneRIF Biological Term Annotations
Set type: biological term
Association: gene-biological term associations from literature-supported statements describing functions of genes
Measurement: association by literature curation

Genes (8):
PGBD3, ERCC6, HAP1, AGO2, PRL, SETMAR, PLD6, SSB
